Organism: Sus scrofa
Source: Gene Ontology annotations
Aspect: molecular function
Evidence codes: IEA electronic annotation

Genes annotated directly: enables, IEA (5):
CITED1, MED1, PROX1, RXRA, SPON1

GO term: LBD domain binding
Binding to a protein's ligand binding domain (LBD) domain, found in nuclear receptors. In general, the LBDs consist of three layers comprised of twelve alpha-helices and several beta-strands that are organized around a lipophilic ligand-binding pocket.
Identifier: GO:0050693
Synonyms: ligand binding domain binding
Parent terms: is a protein domain specific binding
